Gene list: seta
Species: Homo sapiens
Database: Harmonizome dataset TISSUES Text-mining Tissue Protein Expression Evidence Scores
Description: A hair-like unicellular external process of the body wall or any derivative of the latter, a hair, a bristle. (BRENDA Tissue and Enzyme Source Ontology, BTO_0004212)
Set type: tissue
Association: protein-tissue associations from automated text-mining of biomedical literature
Measurement: association by text-mining

Genes (178):
NOTUM, NOTCH1, FSCN1, SH3KBP1, LGALS4, NUMB, MRPS33, RPL14, AHRR, FKBP14, ENY2, USP9X, TRIM15, TRIM10, SH3GL2, TRIM26, RPS21, FSCN3, FSCN2, ARIH2, PELO, UNC50, IGLV3-19, TAF6, DNAH12,
PIK3C2G, DNAH14, SRP54, RPS13, MOB2, DNAH5, SARS1, WRNIP1, FBXO17, RPL9, FZD6, CD2AP, DR1, PDCD6IP, RBBP7, CBL, SHKBP1, DNAH9, LIMA1, CHMP4B, PIK3C2B, DYNC1H1, SOX15, PNMA1, HSPA4,
FTL, FTH1, DDC, DTL, DBF4, TEX101, F2, MECOM, RHEB, KIFBP, KLF10, VPS35, REG1B, UBQLN1, CYP4A22, CHDH, SARDH, SLC29A3, KIF4A, SSH1, RBM4, NUF2, NXF1, WDR1, EIF1,
TOR1A, THUMPD1, U2AF2, MNX1, RPS2, MYO7A, VILL, FOXN1, TOMM20, ALPP, SCNN1D, NUTF2, SYNJ1, RPS3, PLCH2, LEFTY1, HNRNPL, DYNLL1, RPS14, NPAS4, SPTLC2, INCENP, HIP1, AARS1, RPL5,
TMOD4, RALGDS, PFN4, STIM2, SPX, RAP2B, RAB1B, SAR1A, SH2D3A, ARF3, DHRS2, ANK1, YARS1, YWHAQ, STK38, CYP4A11, HSP90AA1, PNMA2, ATXN2, EGFR, PFN2, PFN1, SIAH1, CASQ1, FBL,
CASQ2, PIK3C3, SRC, VWF, APOC1, F3, SPPL2C, LST1, VANGL2, CLTC, CNTNAP1, RAE1, LOXL2, ASIC2, AGR2, EBAG9, YWHAE, HSPB8, FBLL1, IMPA1, MAGEA4, SYCN, NEXN, SCD, TSG101,
RHOA, PCDH11Y, CACNA1A, CFI, DHODH, PIK3CB, PCDH11X, HNRNPDL, EXTL3, PAX9, TCF12, WNT7B, LIG1, BMP4, HNRNPC, KLK11, PTK2B, TSC1, SGPL1, SPAG9, REST, MAPT, ARNT, DAND5, DDX19B,
GSTA2, GSTA1, GPX2
